Regulator (lncRNA or gene): LOXL1-AS
Species: Homo sapiens
Database: LncTarD

Positively regulated targets (1):
- Giver: Thoracic aortic aneurysm, cell proliferation(+);apoptosis process(-);; PMID 31471532
